voglibose
Homo sapiens, DSigDB

Evidence: PubChem bioassay activity

Targets (1):
- NFE2L2 (NFE2 like bZIP transcription factor 2): Ratio Potency (uM) 28.7233 uM
